Gene set: abnormality of dentin
Species: Homo sapiens
Database: Harmonizome dataset HPO Gene-Disease Associations
Description: Any abnormality of dentin. (Human Phenotype Ontology, HP_0010299)
Link: http://compbio.charite.de/hpoweb/showterm?id=HP:0010299
Set type: phenotype
Association: gene-phenotype associations by mapping disease genes to disease phenotypes
Measurement: association by data aggregation

Genes (12):
COL1A1, COL1A2, DSPP, FKBP10, IFT122, IFT43, OCRL, PPIB, SERPINH1, WDR19, WDR35, ZNF469
